histone deacetylase inhibitor activity
Rattus norvegicus, Gene Ontology annotations

Binds to and stops, prevents or reduces the activity of histone deacetylase, which catalyzes of the removal of acetyl groups from histones, proteins complexed to DNA in chromatin and chromosomes.

Identifier: GO:0046811
Parent terms: is a enzyme inhibitor activity; is a histone deacetylase regulator activity
Aspect: molecular function
Evidence codes: IBA biological aspect of ancestor; IDA direct assay; ISO sequence orthology

Genes annotated directly (2):
- Ski (Ski proto-oncogene): enables, ISO
- Ucn (urocortin): enables, IDA PMID:19875195; IBA
